Organism: Homo sapiens
Source: miEAA, miRTarBase mature

microRNAs (6):
- hsa-miR-27a-3p
- hsa-miR-148b-3p
- hsa-miR-26b-5p
- hsa-miR-101-3p
- hsa-miR-128-3p
- hsa-miR-98-5p

microRNA set: KCTD14
